Organism: Gallus gallus
Source: Gene Ontology annotations
Aspect: molecular function
Evidence codes: IEA electronic annotation

Genes annotated directly (2):
- A0A8V0Z3J2: enables, IEA
- GATM: enables, IEA

GO term: amidinotransferase activity
Catalysis of the reversible transfer of an amidino group to an acceptor.
Identifier: GO:0015067
Synonyms: transamidinase activity
Parent terms: is a transferase activity, transferring one-carbon groups
Child terms with annotated genes: glycine amidinotransferase activity (2)
